# abnormal blastomere morphology

Organism: Xenopus laevis
Source: Xenbase phenotype annotations

Any unspecified morphological anomaly of the blastomere, such as, for example, abnormal shape or colour.

Genes whose perturbation gives this phenotype (1):
- shroom2.L (shroom family member 2 L homeolog): mRNA injection PMID:19384856

Identifier: XPO:0101939
Synonyms: abnormal morphology of blastomere
